# Natural killer (NK) cells, Pancreas

Organism: Homo sapiens
Source: singleCellBase
Tissue: Pancreas

Markers, PMID 31197017 (1):
NKG7

Papers: Cross-Species Single-Cell Analysis of Pancreatic Ductal Adenocarcinoma Reveals Antigen-Presenting Cancer-Associated Fibroblasts
